GO term: activation of mitotic cell cycle spindle assembly checkpoint
Species: Saccharomyces cerevisiae S288C
Database: Gene Ontology annotations
Description: Any process that starts the inactive process of a mitotic cell cycle spindle assembly checkpoint.
Identifier: GO:0090268
Parent terms: is a positive regulation of mitotic cell cycle spindle assembly checkpoint
Aspect: biological process
Evidence codes: IMP mutant phenotype

Genes annotated directly (1):
- MAD1 (coiled-coil domain-containing protein MAD1): involved in, IMP PMID:15802513
